Organism: Mus musculus
Source: Alliance of Genome Resources disease annotations
Evidence codes: IEA electronic annotation

Associated genes (1):
- Pthlh (parathyroid hormone-like peptide): implicated via orthology, IEA based on PTHLH (Hsa)

Disease: brachydactyly type E2
A characterized byautosomal dominant inheritance of short stature, tooth abnormalities, and short metacarpals and metatarsals that has material basis in heterozygous mutation in the PTHLH gene on chromosome 12p.
Identifier: DOID:0110976
Synonyms: BDE2; PTHLH-RELATED CONDITION
Parent terms: is a genetic disease; is a Congenital Foot Deformities; is a Congenital Hand Deformities; is a Growth Disorders; is a Brachydactyly, Type E
